Organism: Homo sapiens
Source: Harmonizome dataset GeneRIF Biological Term Annotations
Set type: biological term
Association: gene-biological term associations from literature-supported statements describing functions of genes
Measurement: association by literature curation

Genes (11):
ADD1 AGT CLCNKA CORIN CYP2C9 EDNRB GNB3 HTN3 NLRP6 SGK1 SLC12A2

Set: saltsensitive
